# Muckle-Wells syndrome

Organism: Homo sapiens
Source: Orphanet rare diseases and associated genes

Muckle-Wells syndrome (MWS) is an intermediate form of cryopyrin-associated periodic syndrome (CAPS) and is characterized by recurrent fever (with malaise and chills), recurrent urticaria-like skin rash, sensorineural deafness, general signs of inflammation (eye redness, headaches, arthralgia/myalgia) and potentially life-threatening secondary amyloidosis (AA type).

Associated genes (1):
- NLRP3 (NLR family pyrin domain containing 3): disease-causing germline mutation(s), PMID:11687797

Identifier: ORPHA:575
Parent terms: is a NLRP3-associated autoinflammatory disease; is a Genetic systemic disease with glomerulopathy as a major feature
